Organism: Danio rerio
Source: Alliance of Genome Resources disease annotations
Evidence codes: IEA electronic annotation

Associated genes (2):
- vamp1a (vesicle associated membrane protein 1a): implicated via orthology, IEA based on VAMP1 (Hsa)
- vamp1b (vesicle associated membrane protein 1b): implicated via orthology, IEA based on VAMP1 (Hsa)

Disease: spastic ataxia 1
A spastic ataxia characterized by early-onset cerebellar ataxia, spasticity, pyramidal syndrome and peripheral neuropathy, has material basis in autosomal dominant inheritance of heterozygous mutation in the VAMP1 gene on chromosome 12p13.
Identifier: DOID:0050772
Synonyms: spastic ataxia 1, autosomal dominant; SPAX1
Parent terms: is a autosomal dominant disease; is a spastic ataxia; is a hereditary spastic paraplegia
